Organism: Rattus norvegicus
Source: miEAA, miRWalk GO mature

microRNAs (6):
rno-miR-192-5p, rno-miR-200a-3p, rno-miR-200b-3p, rno-miR-200c-3p, rno-miR-215, rno-miR-429

microRNA set: GO0043507 positive regulation of jun kinase activity
